microRNA set: EIF4H
Species: Homo sapiens
Database: miEAA, miRTarBase mature

microRNAs (97):
hsa-miR-106a-5p, hsa-miR-106b-5p, hsa-miR-10a-5p, hsa-miR-10b-3p, hsa-miR-1245b-5p, hsa-miR-1252-3p, hsa-miR-1252-5p, hsa-miR-134-3p, hsa-miR-148b-5p, hsa-miR-149-5p, hsa-miR-17-5p, hsa-miR-185-5p, hsa-miR-194-5p, hsa-miR-196a-3p, hsa-miR-197-3p, hsa-miR-20a-5p, hsa-miR-20b-5p, hsa-miR-2110, hsa-miR-24-3p, hsa-miR-3142, hsa-miR-3190-3p, hsa-miR-3202, hsa-miR-328-5p, hsa-miR-3609, hsa-miR-3611,
hsa-miR-3660, hsa-miR-3691-5p, hsa-miR-370-5p, hsa-miR-374a-3p, hsa-miR-376b-5p, hsa-miR-376c-5p, hsa-miR-378a-3p, hsa-miR-3919, hsa-miR-4271, hsa-miR-4305, hsa-miR-4306, hsa-miR-4312, hsa-miR-4330, hsa-miR-4422, hsa-miR-4428, hsa-miR-4476, hsa-miR-452-3p, hsa-miR-4526, hsa-miR-4533, hsa-miR-4644, hsa-miR-4649-3p, hsa-miR-4663, hsa-miR-4699-5p, hsa-miR-4709-3p, hsa-miR-4725-3p,
hsa-miR-4742-5p, hsa-miR-4752, hsa-miR-4766-5p, hsa-miR-4777-5p, hsa-miR-4796-3p, hsa-miR-5008-5p, hsa-miR-503-5p, hsa-miR-5092, hsa-miR-5093, hsa-miR-518d-5p, hsa-miR-518e-5p, hsa-miR-518f-5p, hsa-miR-519a-5p, hsa-miR-519b-5p, hsa-miR-519c-5p, hsa-miR-519d-3p, hsa-miR-520c-5p, hsa-miR-522-5p, hsa-miR-523-5p, hsa-miR-526a-5p, hsa-miR-526b-3p, hsa-miR-548ah-5p, hsa-miR-552-3p, hsa-miR-562, hsa-miR-6089,
hsa-miR-625-5p, hsa-miR-628-5p, hsa-miR-651-3p, hsa-miR-6757-5p, hsa-miR-6768-5p, hsa-miR-6780b-5p, hsa-miR-6795-5p, hsa-miR-6828-5p, hsa-miR-6874-3p, hsa-miR-6876-5p, hsa-miR-6885-5p, hsa-miR-6887-5p, hsa-miR-7109-5p, hsa-miR-7114-5p, hsa-miR-7160-5p, hsa-miR-8056, hsa-miR-8077, hsa-miR-8080, hsa-miR-8485, hsa-miR-93-3p, hsa-miR-93-5p, hsa-miR-941
